Disease: congenital limbs-face contractures-hypotonia-developmental delay syndrome
Species: Xenopus laevis
Database: Alliance of Genome Resources disease annotations
Description: A syndrome that is characterized by congenital contractures of the limbs and face, resulting in characteristic facial features, hypotonia, and variable degrees of developmental delay and that has material basis in heterozygous mutation in the NALCN gene on chromosome 13q33.
Identifier: DOID:0081048
Synonyms: CLIFAHDD; CLIFAHDD syndrome; congenital contractures of the limbs and face, hypotonia, and developmental delay
Parent terms: is a autosomal dominant disease; is a autosomal recessive disease; is a syndrome; is a Muscle Hypotonia; is a Congenital Limb Deformities; is a Contracture; is a Developmental Disabilities; is a Craniofacial Abnormalities
Evidence codes: IEA electronic annotation

Associated genes (2):
- nalcn.L (sodium leak channel, non selective L homeolog): implicated via orthology, IEA based on NALCN (Hsa)
- nalcn.S (sodium leak channel, non selective S homeolog): implicated via orthology, IEA based on NALCN (Hsa)
